Gene set: Isolated trigonocephaly ORPHA:3366
Species: Homo sapiens
Database: Enrichr library Orphanet Augmented 2021
Set type: genes associated with a disease
Resource: http://www.orphadata.org/

Genes (102):
CPE, DZIP1, GPC6, LDB2, FSTL1, COL11A1, SMARCA1, TRO, PDZRN3, TSPAN11, FBXL7, PCDHB15, RNF150, DCLK1, MAP1B, LRCH2, AKAP12, KDR, ZNF521, PCDHB4, FARP1, SEMA6D, TMEM47, THY1, IGFBP5,
FREM1, PCDHB5, LRP4, CACNA2D1, COL14A1, NES, FGFR1, PTN, CNTFR, GUCY1A2, PHLDB1, MAGEL2, PCDHGB7, PCDH18, RUNX1T1, TRIL, FERMT2, COL1A2, FAM13C, CDH11, RAMP2, BOC, SMO, ANK2, PTH1R,
MPDZ, PRKG1, NACAD, EFS, ADAMTS9, PLP1, CDO1, TLN2, SLIT2, LIFR, FAT4, TTC28, FBN1, DPYSL3, IGDCC4, ID4, FRZB, GPRC5B, ITSN1, RASL12, NLGN1, ADGRL2, BGN, PTPRD, KCNT2,
SFRP1, COL4A2, ANTXR1, MMP16, MAGI1, PRTG, MMP2, DOK5, OBSL1, PKDCC, ZNF423, GJA1, COL6A1, PTPRG, TCEAL7, PABPC5, EDNRB, ARHGEF25, CHRDL1, CRMP1, PLPP3, OLFML3, CNN3, ANGPTL2, COL5A2,
COL4A1, PDGFRA
